# ICD10 pulmonary embolism I26

Organism: Homo sapiens
Source: Enrichr library UK Biobank GWAS v1
Set type: genes mapped to variants associated with a trait
Resource: https://www.ukbiobank.ac.uk/tag/gwas/

Genes (18):
- ADARB2 (adenosine deaminase RNA specific B2 (inactive))
- ATP1B1 (ATPase Na+/K+ transporting subunit beta 1)
- CELF1 (CUGBP Elav-like family member 1)
- CNKSR2 (connector enhancer of kinase suppressor of Ras 2)
- DGKZ (diacylglycerol kinase zeta)
- F11 (coagulation factor XI)
- FGG (fibrinogen gamma chain)
- LRP4 (LDL receptor related protein 4)
- OR4A47 (olfactory receptor family 4 subfamily A member 47)
- OR4C12 (olfactory receptor family 4 subfamily C member 12)
- OR4C13 (olfactory receptor family 4 subfamily C member 13)
- OR4X1 (olfactory receptor family 4 subfamily X member 1)
- PROCR (protein C receptor)
- PTPRJ (protein tyrosine phosphatase receptor type J)
- SLC19A2 (solute carrier family 19 member 2)
- SLC44A2 (solute carrier family 44 member 2 (CTL2 blood group))
- SURF6 (surfeit 6)
- TSPAN15 (tetraspanin 15)
